Organism: Mus musculus
Source: miEAA, GO Annotations indirect mature

microRNAs (137):
- mmu-miR-466e-5p
- mmu-miR-302d-3p
- mmu-miR-19b-3p
- mmu-miR-7b-5p
- mmu-miR-5121
- mmu-miR-3065-5p
- mmu-miR-466i-3p
- mmu-miR-466f-3p
- mmu-miR-329-3p
- mmu-miR-181a-5p
- mmu-miR-1896
- mmu-miR-344e-3p
- mmu-let-7e-5p
- mmu-miR-3087-3p
- mmu-miR-128-3p
- mmu-let-7c-5p
- mmu-let-7g-5p
- mmu-let-7b-5p
- mmu-miR-26a-5p
- mmu-miR-3092-3p
- mmu-miR-142a-3p
- mmu-miR-1934-5p
- mmu-miR-466o-3p
- mmu-miR-148a-3p
- mmu-miR-1198-5p
- mmu-miR-3473d
- mmu-miR-466a-5p
- mmu-let-7a-5p
- mmu-miR-466p-5p
- mmu-miR-3073a-3p
- mmu-miR-511-3p
- mmu-miR-1961
- mmu-miR-3105-5p
- mmu-miR-3102-5p
- mmu-miR-129-1-3p
- mmu-miR-3074-5p
- mmu-miR-532-3p
- mmu-miR-3473a
- mmu-miR-3082-3p
- mmu-miR-1968-5p
- mmu-miR-1897-5p
- mmu-miR-148b-3p
- mmu-miR-686
- mmu-miR-675-3p
- mmu-miR-302a-3p
- mmu-miR-3086-3p
- mmu-miR-129-5p
- mmu-miR-3470a
- mmu-miR-302b-3p
- mmu-miR-297a-5p
- mmu-miR-98-5p
- mmu-miR-466p-3p
- mmu-miR-452-5p
- mmu-miR-377-3p
- mmu-miR-30e-5p
- mmu-miR-291a-3p
- mmu-miR-150-5p
- mmu-miR-297b-5p
- mmu-miR-466q
- mmu-miR-136-5p
- mmu-miR-669c-3p
- mmu-miR-129-2-3p
- mmu-miR-324-3p
- mmu-miR-17-5p
- mmu-miR-374b-5p
- mmu-miR-471-3p
- mmu-miR-34b-5p
- mmu-miR-96-3p
- mmu-miR-105
- mmu-miR-190a-5p
- mmu-miR-878-5p
- mmu-miR-295-3p
- mmu-miR-541-5p
- mmu-miR-466l-5p
- mmu-miR-434-3p
- mmu-miR-582-5p
- mmu-miR-484
- mmu-miR-15a-5p
- mmu-miR-466c-3p
- mmu-miR-343
- mmu-miR-369-3p
- mmu-miR-3110-5p
- mmu-miR-1187
- mmu-miR-590-3p
- mmu-miR-410-3p
- mmu-miR-9-5p
- mmu-miR-3470b
- mmu-miR-691
- mmu-miR-674-5p
- mmu-miR-882
- mmu-miR-3057-5p
- mmu-miR-1b-3p
- mmu-miR-467f
- mmu-miR-466b-3p
- mmu-miR-223-3p
- mmu-miR-384-3p
- mmu-miR-425-5p
- mmu-miR-3110-3p
- mmu-miR-669b-5p
- mmu-let-7f-5p
- mmu-miR-5127
- mmu-miR-1983
- mmu-miR-3085-3p
- mmu-miR-758-3p
- mmu-miR-297c-5p
- mmu-miR-5101
- mmu-miR-294-3p
- mmu-miR-301b-3p
- mmu-miR-149-5p
- mmu-miR-3473c
- mmu-miR-342-3p
- mmu-miR-466d-5p
- mmu-miR-155-5p
- mmu-miR-875-3p
- mmu-miR-5108
- mmu-miR-466k
- mmu-miR-466m-3p
- mmu-miR-694
- mmu-miR-412-3p
- mmu-miR-3097-5p
- mmu-miR-1199-5p
- mmu-miR-344d-3p
- mmu-miR-24-3p
- mmu-miR-130a-3p
- mmu-miR-687
- mmu-miR-466i-5p
- mmu-miR-152-3p
- mmu-let-7d-5p
- mmu-miR-3064-5p
- mmu-miR-3967
- mmu-miR-340-5p
- mmu-miR-185-5p
- mmu-miR-362-3p
- mmu-miR-5125
- mmu-miR-1264-3p
- mmu-miR-669m-3p
- mmu-let-7i-5p

microRNA set: neuronal cell body membrane (GO:0032809)
